GO term: NAD binding
Species: Schizosaccharomyces pombe
Database: Gene Ontology annotations
Description: Binding to nicotinamide adenine dinucleotide, a coenzyme involved in many redox and biosynthetic reactions; binding may be to either the oxidized form, NAD+, or the reduced form, NADH.
Identifier: GO:0051287
Synonyms: nicotinamide adenine dinucleotide binding
Parent terms: is a adenyl nucleotide binding
Child terms with annotated genes: NAD+ binding (4)
Aspect: molecular function
Evidence codes: IEA electronic annotation

Genes annotated directly: enables, IEA (20):
idh2, tdh1, hom2, gor2, lys12, leu1, gpd1, hst2, mae2, gpd3, ser3, gpd2, idh1, idp1, SPOM_SPAC186.02C, gor1, SPOM_SPAC186.07C, SPOM_SPAC750.08C, his2, arg11

Further genes annotated to more specific terms (3):
- sir2 (histone deacetylase, Sirtuin family, NAD-dependent Sir2)
- hom6 (homoserine dehydrogenase)
- hst4 (histone deacetylase, Sirtuin family, NAD-dependent Hst4)
